GO term: vitamin E binding
Species: Gallus gallus
Database: Gene Ontology annotations
Description: Binding to a vitamin E, tocopherol, which includes a series of eight structurally similar compounds. Alpha-tocopherol is the most active form in humans and is a powerful biological antioxidant.
Identifier: GO:0008431
Synonyms: tocopherol binding
Parent terms: is a vitamin binding; is a heterocyclic compound binding
Aspect: molecular function
Evidence codes: IBA biological aspect of ancestor; IEA electronic annotation

Genes annotated directly (1):
- TTPA (alpha tocopherol transfer protein): enables, IBA; IEA
